GO term: Hrd1p ubiquitin ligase complex
Species: Sus scrofa
Database: Gene Ontology annotations
Description: A multiprotein complex that recognizes and ubiquitinates proteins with misfolded luminal and membrane domains during ER-associated protein degradation (ERAD). In S. cerevisiae, this complex contains the ubiquitin ligase Hrd1p. In mammals, this complex contains the ubiquitin ligase HRD1 (Synoviolin) or AMFR (gp78).
Identifier: GO:0000836
Parent terms: is a ER ubiquitin ligase complex
Child terms with annotated genes: Hrd1p ubiquitin ligase ERAD-L complex (2)
Aspect: cellular component
Evidence codes: IBA biological aspect of ancestor; IEA electronic annotation

Genes annotated directly (1):
- UBE2J1 (ubiquitin conjugating enzyme E2 J1): part of, IBA; IEA

Genes annotated directly: part of, IEA (5):
- OS9 (OS9 endoplasmic reticulum lectin)
- SEL1L (SEL1L adaptor subunit of ERAD E3 ubiquitin ligase)
- SYVN1 (synoviolin 1)
- HERPUD1 (homocysteine inducible ER protein with ubiquitin like domain 1)
- FAM8A1 (family with sequence similarity 8 member A1)
